Organism: Rattus norvegicus
Source: Alliance of Genome Resources disease annotations
Evidence codes: IEA electronic annotation

Associated genes (1):
- Fbxo22 (F-box protein 22): implicated via orthology, IEA based on FBXO22 (Hsa)

Disease: Tayoun-Maawali syndrome
A syndrome characterized by growth restriction, neurodevelopmental delay, and craniofacial abnormalities that has material basis in homozygous mutation in the FBXO22 gene on chromosome 15q24.
Identifier: DOID:0070826
Synonyms: TYMAS
Parent terms: is a autosomal recessive disease; is a syndrome; is a Neurodevelopmental Disorders; is a Growth Disorders; is a Craniofacial Abnormalities
